GO term: host-mediated perturbation of viral transcription
Species: Bos taurus
Database: Gene Ontology annotations
Description: A process in which a host organism alters or subverts viral transcription.
Identifier: GO:0043921
Synonyms: modulation by host of viral transcription; regulation by host of viral transcription; regulation of viral transcription by host
Parent terms: is a host-mediated perturbation of viral process
Child terms with annotated genes: host-mediated suppression of viral transcription (11); host-mediated activation of viral transcription (12)
Aspect: biological process
Evidence codes: IEA electronic annotation

Genes annotated directly (1):
- PSMC3 (proteasome 26S subunit, ATPase 3): involved in, IEA

Further genes annotated to more specific terms (21):
CCL3, CCL5, CCNT1, CDK9, CTDP1, EP300, HDAC1, HMGA2, HMOX1, HMOX2, INPP5K, JUN, LEF1, POU2F3, RRP1B, SMARCA4, SMARCB1, SNW1, SP1, TARDBP, ZNF639
